# Proteolysis general: inhibitor: TIL domain

Organism: Caenorhabditis elegans
Source: WormCat

Genes (14):
- Y26D4A.12 (TIL domain-containing protein)
- C53B7.2 (TIL domain-containing protein)
- C10G8.4 (TIL domain-containing protein)
- C25E10.10 (TIL domain-containing protein)
- F32D8.3 (TIL domain-containing protein)
- spi-3 (TIL domain-containing protein)
- spi-4 (TIL domain-containing protein)
- K05F1.10 (TIL domain-containing protein)
- F36H9.4 (TIL domain-containing protein)
- spi-2 (TIL domain-containing protein)
- K07A1.6 (TIL domain-containing protein)
- spi-1 (Serine protease inhibitor 1 protein)
- C25E10.8 (TIL domain-containing protein)
- swm-1 (Serine protease inhibitor swm-1)
